Organism: Gallus gallus
Source: miEAA, miRBase Seed family mature

microRNAs (1):
- gga-miR-1617

microRNA set: GAGGCCU
